GO term: RNA polymerase II CTD heptapeptide repeat phosphatase activity
Species: Saccharomyces cerevisiae S288C
Database: Gene Ontology annotations
Description: Catalysis of the reaction: RNA polymerase II large subunit CTD heptapeptide repeat--phospho-L-serine/threonine (consensus YSPTSPS) + H2O = RNA polymerase II large subunit + phosphate.
Identifier: GO:0008420
Synonyms: CTD phosphatase activity; RNA polymerase II carboxy-terminal domain phosphatase activity
Parent terms: is a protein serine/threonine phosphatase activity; is a RNA polymerase II CTD heptapeptide repeat modifying activity
Aspect: molecular function
Evidence codes: IBA biological aspect of ancestor; IDA direct assay; IEA electronic annotation; IMP mutant phenotype

Genes annotated directly (4):
- FCP1 (protein serine/threonine phosphatase): enables, IEA; IBA
- SSU72 (RNA polymerase II subunit A C-terminal domain phosphatase): enables, IDA PMID:15125841; IMP PMID:15125841; IDA PMID:22235117; IMP PMID:22235117; 2 more
- RTR1 (RNA polymerase II subunit B1 CTD phosphatase RTR1): enables, IDA (has input RPO21) PMID:19394294; IEA; IBA
- RTR2 (putative protein-serine/threonine phosphatase): enables, IEA; IBA
